Organism: Homo sapiens
Source: Harmonizome dataset DisGeNET Gene-Disease Associations
Set type: disease
Association: gene-disease associations curated from genetic association studies
Measurement: genetic association by data aggregation from genome-wide association and other genetic association studies

Genes (7):
DSG1, DSG4, EDNRA, EDNRB, EXT1, SETBP1, SPINK5

Gene set: Staphylococcal Scalded Skin Syndrome
Link: https://www.disgenet.org/browser/0/1/0/C0038165
